UDP-N-acetylglucosamine biosynthetic process
Bos taurus, Gene Ontology annotations

The chemical reactions and pathways resulting in the formation of UDP-N-acetylglucosamine, a substance composed of N-acetylglucosamine, a common structural unit of oligosaccharides, in glycosidic linkage with uridine diphosphate.

Identifier: GO:0006048
Synonyms: UDP-GlcNAc biosynthesis; UDP-GlcNAc biosynthetic process; UDP-N-acetylglucosamine anabolism; UDP-N-acetylglucosamine biosynthesis; UDP-N-acetylglucosamine formation; UDP-N-acetylglucosamine synthesis
Parent terms: is a UDP-N-acetylglucosamine metabolic process; is a nucleotide-sugar biosynthetic process; is a amino sugar biosynthetic process
Aspect: biological process
Evidence codes: IBA biological aspect of ancestor; IEA electronic annotation; ISS sequence or structural similarity

Genes annotated directly (7):
- GFPT1 (glutamine--fructose-6-phosphate transaminase 1): involved in, IEA
- GFPT2 (glutamine-fructose-6-phosphate transaminase 2): involved in, IBA; IEA
- GNPDA1 (glucosamine-6-phosphate deaminase 1): involved in, ISS; IEA
- GNPDA2 (glucosamine-6-phosphate deaminase 2): involved in, ISS; IEA
- GNPNAT1 (glucosamine-phosphate N-acetyltransferase 1): involved in, IEA
- PGM3 (phosphoglucomutase 3): involved in, IEA
- UAP1 (UDP-N-acetylglucosamine pyrophosphorylase 1): involved in, IBA
